z (zeste)
Drosophila melanogaster, TFLink, small-scale evidence

Targets (3):
- Eig71Eg (Ecdysone-induced gene 71Eg): inferred by curator [ORegAnno]; PMID 26578589, 2501151; inferred by curator [ORegAnno]; PMID 26578589, 2501151
- Ubx (Ultrabithorax): DNase I footprinting,inferred by curator [ORegAnno,REDfly]; PMID 3131017, 26578589, 20965965, 3145199, 12853632
- dpp (decapentaplegic): DNase I footprinting,inferred by curator [ORegAnno,REDfly]; PMID 20965965, 26578589, 3145199
